Organism: Candidozyma auris
Source: Gene Ontology annotations
Aspect: molecular function
Evidence codes: IEA electronic annotation

Genes annotated directly: enables, IEA (18):
B9J08_000867 B9J08_001005 B9J08_001150 B9J08_001360 B9J08_001677 B9J08_001784 B9J08_002699 B9J08_004933 B9J08_005285 B9J08_005509 CJI97_000027 CJI97_000885 CJI97_001025 CJI97_001356 CJI97_002554 CJI97_002751 CJI97_003739 CJI97_005432

GO term: proton-transporting ATPase activity, rotational mechanism
Enables the transfer of protons from one side of a membrane to the other by a rotational mechanism according to the reaction: ATP + H2O + 4 H+(in) => ADP + phosphate + 5 H+(out).
Identifier: GO:0046961
Synonyms: hydrogen ion transporting ATPase activity, rotational mechanism
Parent terms: is a proton transmembrane transporter activity; is a ATPase-coupled monoatomic cation transmembrane transporter activity; is a ATPase activity, coupled to transmembrane movement of ions, rotational mechanism
